# Mapk13 (mitogen-activated protein kinase 13)

Organism: Mus musculus
Source: RegNetwork

Targets (9):
Il12a Il12b Il18 Il1a Il1b Il23a Il6 Nos2 Tnf
